# TAL2 (TAL bHLH transcription factor 2)

Organism: Homo sapiens
Source: ChEA3 tissue library, muscle
Content: genes co-expressed with the factor in samples of this tissue

Co-expressed genes (300):
CACNG6, CACNG1, LRRC20, NKAIN1, FOXO4, LSMEM1, DUSP26, TMEM52, ASB12, SHISA4, FXYD1, CMBL, HJV, SYPL2, PPP3CB, PLAAT1, TM6SF1, TMEM38A, MAP6D1, LMO1, TNNC2, GAMT, KCNJ12, ST3GAL3, TMEM143,
HADH, PIP4K2B, RTN2, CHRNA10, TMOD4, HOXC9, PHYH, FITM1, IMPA2, BTBD6, DUSP29, SCN1B, PLPP7, ILRUN, SRRD, QDPR, TSPAN7, STBD1, SLC24A3, DUSP13B, SAMM50, PTGES3L, DHRS7C, UBE2D4, ZNF784,
CDNF, DYRK1B, KBTBD13, MYOZ3, DBNDD2, ZNF853, ARX, DUSP28, PRPH2, LBX1, CLYBL, PPM1J, PEBP4, ACTA1, ADSS1, SMCO1, PRSS56, DYNLL2, PPP1R1A, FHL3, C11orf71, NIPSNAP3B, KCNS3, COX6A2, C22orf39,
NEURL1, PEX5, SIRT3, CTDNEP1, KCNA7, UPK3A, YIPF7, COBL, NLRX1, GOT2, SMDT1, CCDC69, RPUSD4, AKAP7, SRPK3, MVB12B, UBAC1, MACROD1, LIN7B, MAF1, OSBPL1A, ORAI1, GRSF1, MYLK2, FAM220A,
DNASE1L1, CAMK2A, EIF4E3, ANKRD23, ACADS, TNNI2, RPL3L, KLHL38, DMTN, IPO13, AKTIP, PHKG1, AGMAT, CUTC, HIF1AN, FBP2, SLC25A11, SETD3, LTAP1, TRIM50, ALDH5A1, DHPS, FAM78B, FAM89B, APOBEC2,
ACHE, PROB1, ANKRD46, SLN, ENO3, C19orf47, DEXI, CNNM4, CIMIP2B, TMEM233, COQ9, PGM1, POPDC3, MYOZ1, TCEA3, ENSA, TEF, SGCA, LRRC14B, CACNB1, DVL1, FASTK, EEF1A2, CD38, STK25,
XTBD1, NIPSNAP2, HOXC10, ATPAF1, ASB10, COQ2, MYADML2, NGRN, SEMA6C, STAC3, PGAM2, FBXL17, FAM50B, UBE2B, SH2B2, NMNAT3, COQ3, CRAT, CBX7, ANK1, HSPB2, TECR, MAMSTR, KLHDC3, C6orf136,
CLIC5, MRPS24, CNKSR1, TMEM11, RP11-730A19.9, AIMP2, MDH2, GPD1, VAPB, MB, UBL4A, GID4, PRKN, DDO, FHOD1, ST6GALNAC2, HDAC11, FAM47E-STBD1, COQ7, MAPK12, TNNT3, PDK2, RSAD1, EN1, UBE2D1,
LDHD, SGCG, PYGM, TADA2B, ECHS1, C3orf18, SLC37A4, MAOB, ATG4D, OR7E47P, RPP25L, WDR62, DNAJB6, SNAPIN, RNF157, ARAF, SUCLA2, ECH1, COQ6, FKBP3, CASQ1, UBE2QL1, RP11-178C3.1, RASD2, PGPEP1L,
ACADM, TBX1, ART1, MRPL38, SCN4B, ZNF76, MYL11, DCUN1D2, FBXW4, GMPR, SLC25A12, IDH2, ZNF524, COQ10A, HIBADH, MFNG, GYG1, HOXA10, CYC1, FTH1P19, ASB8, JPH1, VDAC3, PLA2G4F, CARNS1,
TCAP, AVPR2, FBXO6, CFAP46, DUSP3, UQCRFS1, NATD1, SPRYD7, NDUFS2, MESP1, KBTBD12, ENDOG, NDRG2, SNX20, LIPT2, ASB16, RGMA, LINGO4, EPM2A, ACYP2, TAPT1, CKM, NDUFB10, SEPHS1P6, LSM10,
DCAF6, CNBD2, CIMAP1D, ALDH4A1, GPT2, TCF15, SPATA2, COA8, FECH, TRIM7, PDCD2L, CARM1, ALKBH7, VPS4A, NUDT8, FUNDC2, NRDC, UBE2G1, RAB40B, BHLHE41, MRPL16, SEMA4D, COX10, ATP2A1, PTP4A3
